Organism: Homo sapiens
Source: miEAA, GO Annotations indirect mature

microRNAs (35):
- hsa-miR-103b
- hsa-miR-10a-5p
- hsa-miR-1283
- hsa-miR-1305
- hsa-miR-16-5p
- hsa-miR-186-3p
- hsa-miR-1915-5p
- hsa-miR-21-5p
- hsa-miR-2115-5p
- hsa-miR-216b-5p
- hsa-miR-26b-5p
- hsa-miR-335-3p
- hsa-miR-335-5p
- hsa-miR-3614-3p
- hsa-miR-3671
- hsa-miR-3977
- hsa-miR-4284
- hsa-miR-4421
- hsa-miR-4705
- hsa-miR-4762-5p
- hsa-miR-502-5p
- hsa-miR-511-5p
- hsa-miR-516a-3p
- hsa-miR-516b-3p
- hsa-miR-5699-3p
- hsa-miR-607
- hsa-miR-6511a-3p
- hsa-miR-6511b-3p
- hsa-miR-6748-3p
- hsa-miR-6826-5p
- hsa-miR-6830-3p
- hsa-miR-6841-3p
- hsa-miR-7152-5p
- hsa-miR-7162-5p
- hsa-miR-7705

microRNA set: positive regulation of lymphocyte proliferation (GO:0050671)
